microRNA: gga-miR-133a-5p
Species: Gallus gallus
Database: miRDB v6.0
Method: targets predicted by MirTarget, scored from 50 to 100; a score above 80 is most likely real

Predicted targets, score 80 to 90 (61):
- SNCAIP (synuclein alpha interacting protein)
- FAM217B (family with sequence similarity 217 member B)
- MTNAP1 (mitochondrial nucleoid associated protein 1)
- RPS6KB1 (ribosomal protein S6 kinase B1)
- KDM1B (lysine demethylase 1B)
- MUC13 (mucin 13, cell surface associated)
- BEND4 (BEN domain containing 4)
- ATG3 (autophagy related 3)
- DGKE (diacylglycerol kinase epsilon)
- VGLL3 (vestigial like family member 3)
- RHPN1 (rhophilin Rho GTPase binding protein 1)
- IQSEC1 (IQ motif and Sec7 domain 1)
- HIF1A (hypoxia inducible factor 1 alpha subunit)
- LSM14A (LSM14A, mRNA processing body assembly factor)
- SUMF1 (sulfatase modifying factor 1)
- PPP2R5C (protein phosphatase 2 regulatory subunit B'gamma)
- NEUROD1 (neuronal differentiation 1)
- ANGPTL5 (angiopoietin like 5)
- SOX5 (SRY-box 5)
- BPNT1 (3'(2'), 5'-bisphosphate nucleotidase 1)
- JOSD1 (Josephin domain containing 1)
- CLIP1 (CAP-Gly domain containing linker protein 1)
- LOC422643 (uncharacterized LOC422643)
- USP12 (ubiquitin specific peptidase 12)
- MTARC1 (mitochondrial amidoxime reducing component 1)
- RELN (reelin)
- SAMM50 (SAMM50 sorting and assembly machinery component)
- YPEL2 (yippee like 2)
- GATB (glutamyl-tRNA amidotransferase subunit B)
- LAPTM4A (lysosomal protein transmembrane 4 alpha)
- NCF1C (neutrophil cytosolic factor 1C pseudogene)
- SYNJ2BP (synaptojanin 2 binding protein)
- KANK1 (KN motif and ankyrin repeat domains 1)
- MAPK4 (mitogen-activated protein kinase 4)
- PLPPR4 (phospholipid phosphatase related 4)
- LONP2 (lon peptidase 2, peroxisomal)
- NCBP3 (nuclear cap binding subunit 3)
- LNPEP (leucyl and cystinyl aminopeptidase)
- FAM161B (family with sequence similarity 161, member B)
- PAK2 (p21 (RAC1) activated kinase 2)
- AGO4 (argonaute 4, RISC catalytic component)
- MESDC2 (mesoderm development candidate 2)
- THUMPD3 (THUMP domain containing 3)
- BRMS1L (breast cancer metastasis-suppressor 1-like)
- KLF12 (Kruppel-like factor 12)
- LYPLA1 (lysophospholipase 1)
- CRB1 (crumbs 1, cell polarity complex component)
- AEBP2 (AE binding protein 2)
- GPR161 (G protein-coupled receptor 161)
- MYOCD (myocardin)
- DPF3 (double PHD fingers 3)
- LOC771136 (transglutaminase 6)
- TPGS2 (tubulin polyglutamylase complex subunit 2)
- PIK3R1 (phosphoinositide-3-kinase regulatory subunit 1)
- GHITM (growth hormone inducible transmembrane protein)
- DIPK1B (divergent protein kinase domain 1B)
- STRADA (STE20-related kinase adaptor alpha)
- DIABLO (diablo IAP-binding mitochondrial protein)
- TSHZ3 (teashirt zinc finger homeobox 3)
- CDC42 (cell division cycle 42)
- CNTRL (centriolin)

Predicted targets, score 90 to 100 (26):
- ADAMTS5 (ADAM metallopeptidase with thrombospondin type 1 motif 5)
- BPTF (bromodomain PHD finger transcription factor)
- C1QTNF2 (C1q and TNF related 2)
- CCDC186 (coiled-coil domain containing 186)
- DESI2 (desumoylating isopeptidase 2)
- GPHN (gephyrin)
- GTPBP1 (GTP binding protein 1)
- JARID2 (jumonji and AT-rich interaction domain containing 2)
- KDELR2 (KDEL endoplasmic reticulum protein retention receptor 2)
- KIF15 (kinesin family member 15)
- KMT5B (lysine methyltransferase 5B)
- NOVA1 (NOVA alternative splicing regulator 1)
- NSMF (NMDA receptor synaptonuclear signaling and neuronal migration factor)
- PAPD5 (poly(A) RNA polymerase D5, non-canonical)
- PPARGC1A (PPARG coactivator 1 alpha)
- RB1CC1 (RB1 inducible coiled-coil 1)
- RIMS4 (regulating synaptic membrane exocytosis 4)
- RNF38 (ring finger protein 38)
- RPRD1B (regulation of nuclear pre-mRNA domain containing 1B)
- SIM1 (SIM bHLH transcription factor 1)
- SOAT1 (sterol O-acyltransferase 1)
- STAG1 (stromal antigen 1)
- VCAM1 (vascular cell adhesion molecule 1)
- VIM (vimentin)
- ZFPM2 (zinc finger protein, FOG family member 2)
- ZRANB1 (zinc finger RANBP2-type containing 1)

Transcript models since retired from RefSeq, score 80 or more (29):
XM_003641670, XM_004943237, XM_004944714, XM_015278981, XM_015280065, XM_015280066, XM_015280480, XM_015282693, XM_015282980, XM_015283456, XM_015286823, XM_015287541, XM_015288956, XM_015289059, XM_015289832, XM_015289970, XM_015289971, XM_015289973, XM_015290507, XM_015293455, XM_015293464, XM_015293465, XM_015293618, XM_015295168, XM_015295171,
XM_015295172, XM_015295173, XM_015295704, XM_015295787
